SYRINGIC ACID
Homo sapiens, Probes & Drugs

Targets (13):
- CA4 (carbonic anhydrase 4): biochemical pActivity 4.97
- CA9 (carbonic anhydrase 9): biochemical pActivity 5.09
- CA14 (carbonic anhydrase 14): biochemical pActivity 5.04
- CA7 (carbonic anhydrase 7): biochemical pActivity 5.11
- CA6 (carbonic anhydrase 6): biochemical pActivity 5.12
- CA5B (carbonic anhydrase 5B): biochemical pActivity 4.45
- CA3 (carbonic anhydrase 3): biochemical pActivity 5.07
- CA1 (carbonic anhydrase 1): biochemical pActivity 5.38
- CA2 (carbonic anhydrase 2): biochemical pActivity 5.5
- CA5A (carbonic anhydrase 5A): biochemical pActivity 5.2
- PKM (pyruvate kinase M1/2): biochemical pActivity 4.86
- CA13 (carbonic anhydrase 13): biochemical pActivity 4.96
- CA12 (carbonic anhydrase 12): biochemical pActivity 5.04
